Organism: Homo sapiens
Source: ChEA3 tissue library, urinary
Content: genes co-expressed with the factor in samples of this tissue

Co-expressed genes (300):
CTTNBP2NL, CREB1, RP11-353N4.5, KCNJ13, STON1-GTF2A1L, RP11-495P10.10, AC092835.2, RP11-815J4.6, RPL23AP34, EIF2AK3, CH17-385C13.2, ALG1L2, RP11-553K23.2, SMAD1, RP11-74C1.2, C3orf86P, AC007283.4, KIF27, CH17-478G19.2, SEC22B, PDXDC2P, ZNF718, BMS1P4, RP11-458D21.5, PFN1P8,
ZNF267, RP11-340E6.1, GHRL, CCDC150P1, RP11-1223D19.1, PLGLB2, FAM91A3P, RP11-274B21.13, BP-2189O9.2, CSNK1G1, ANKRD20A17P, ACYP2, GJA9, RPS21P4, AC093642.5, RPL13P6, PPIEL, XX-CR54.1, PARGP1, OR5BK1P, RP11-15B24.5, DCP1A, RP5-1173I20.1, CEP164P1, UHRF2P1,
RP13-33H18.1, LRRC77P, FMO2, ADAM20P1, LINC00674, SEPTIN14P19, RP11-574E24.3, ROCK1, RP3-465N24.5, PFN1P4, AC007875.2, RPL23AP18, RSU1P3, PFN1P6, ZRANB1, UBE2L2, RP11-295P9.13, RP11-453E17.3, CTD-2207L17.1, YTHDF3, INHCAP, RP11-848G14.2, PPP1R2, RPL23AP53, ZFP90,
PDE4DIPP4, BLID, PTEN, GPR79P, FGF10, HEATR4, GCSHP3, INSL6, EHBP1, GNRHR, RP11-303G3.6, PLGLB1, CTC-295J13.3, RP11-507M3.1, RP11-43F13.1, TAS2R12P, AMY1B, SRD5A2, RP11-98L12.2, MRPL35P3, ANTXRLP1, RP11-697N18.3, NT5C1B, OR7E13P, PKD1L3,
OR52H2P, C3orf38, SEPTIN7P6, PIK3R6, RP11-382B18.5, OR2C3, FAM161B, ZNF518A, TRGV2, SPTLC1P1, PARP4P3, RP11-529H20.3, AC007272.3, RP11-84A14.6, DEFB109B, PRPF18, TRBV27, MOSMO, ENPP7P1, AC016582.2, RPL23AP1, RRN3P2, PFN1P3, RP11-236F9.2, LINC03124,
PPP1R2P1, CTD-2313N18.7, RP11-885B4.2, BMS1P2, RP11-506K19.1, RP11-402G3.5, LGALS9DP, RPL23AP11, SIGLEC22P, PZP2P, RP11-402G3.3, MGAM2, RP3-370M22.8, RP11-23J9.7, TRGV1, SMG1P6, NKAPP1, CR848007.2, AC005779.2, ANOS2P, MOB1A, STRIP1, EIF4ENIF1, RP11-403I13.9, RFPL1,
AC129778.2, AC108938.5, RP11-508N22.9, GS1-114I9.3, RP11-123K3.4, HCG22, RP11-403P17.5, H3P4, HSFY2, FAM91A1, AL365273.1, MT1A, ZNF860, MATN1, RP11-55J15.2, FAM238A, RP4-614O4.11, HMGN2P35, HMGN2P28, TSLP, GANC, DEFB109D, IDSP1, MISFA, DENND6A,
RP11-403I13.4, ACBD3, RP11-404P21.9, CTD-2285G11.1, TSSK1B, RP11-231C14.6, CCDC192, RP11-472I20.5, AC131097.4, RP11-474N8.9, GOLGA8M, AC243587.1, HMGN2P5, RP11-756A22.7, ZNF512, DEFB109A, TMEM260, HCG27, CC2D2B, HMGB1P35, ZBTB32, BMS1P21, RP11-1223D19.2, SYNJ2BP-COX16, RP11-505K9.4,
BMS1P3, AC130709.1, USP3, RP11-586K12.13, MIPEPP3, RP11-407P15.1, PGBD4P3, RP11-134G8.6, OR7E47P, NFATC3, RP5-937E21.8, AP002884.2, GLUD1P3, MICE, AC023908.1, RP11-141C7.5, RP11-1221G12.2, NBPF1, PRSS51, RP11-369J21.13, RP11-12A20.11, XX-FW81066F1.2, RP11-77K12.5, OR2A1, RP11-1277A3.2,
PHF24, RP4-777O23.3, RP11-345P4.6, BMS1P7, LRRC37A15P, SUGT1P3, ZFP92, RPSAP41, RP11-157L3.6, FAM187B2P, SRP54-AS1, IFITM4P, RP11-643G16.4, HTR2A, RP11-672F9.1, AF011889.5, KIZ, RP11-113D6.10, TPTE2P6, RP1-37E16.12, RP11-529I21.2, FTCDNL1, SPDYE18, RP13-512J5.1, FAM86HP,
ULK4P2, LINC01347, ATE1OSP, ZNF705A, CTD-2666L21.1, SVIL2P, ARSLP1, UBE2L4, RP11-119D9.4, RP11-727A23.8, RP11-193F5.4, LMLN, MRPS31P4, GLUD1P2, FBXL13, ERMAP, CIBAR1, TEX12, AC018804.6, RP11-496H1.1, RP11-343C2.9, ULK4, GPR55, EEF1DP7, SMURF2P1,
CCDC180, RPS4XP16, SLC30A5, ZNF705EP, STX17, RP11-795F19.5, RPS3AP34, CTXN2, RNASE2, BMS1P12, PA2G4P4, RNASE3, GXYLT1P4, IFT70B, RP11-252A24.2, RP11-141C7.2, MYOT, RP11-301M17.1, CD101, ZNF137P, SKINT1L, OR5AH1P, REP15, RP11-478C6.2, IFNWP19

Transcription factor: TMF1 (TATA element modulatory factor 1)
